PMC8713783-pnas.2113178118.sd02.xlsx-DN genes-IN-VIP SV2C
Homo sapiens, Enrichr library Rummagene signatures

Study: PMC8713783
Set type: gene sets mined from supplementary tables of open-access papers
Resource: https://rummagene.com/

Labelled down (27):
KLF16, KRR1, PHF21A, CLCN4, CEP290, CNOT1, AP2S1, MAP1A, CDH8, ZMIZ1, ZC3H11A, ZC3H11B, TUBGCP5, CHD3, YWHAG, PAPOLG, WNK3, RPS6KA3, HRAS, OPHN1, EXOC6, SMC3, GGNBP2, SLC24A2, PCCB,
VEZF1, MED13
